Organism: Caenorhabditis elegans
Source: WormBase anatomy annotations

Genes expressed here (1):
- unc-130 (Forkhead box protein unc-130): WBPaper00040986

Structure: pm3DR
Pharyngeal muscle cell (nucleus)
Identifier: WBbt:0004325
Parent terms: is a pm3 precursor
